# 96 min post first-cleavage Ce

Organism: Caenorhabditis elegans
Source: WormBase development annotations

The time period encompassing the 96th minute post first cleavage at 20 Centigrade with respect to Sulston's lineage tree.

Genes expressed at this stage (3):
- end-3 (GATA-type domain-containing protein): WBPaper00040986
- egl-27 (Egg-laying defective protein 27;GATA-type domain-containing protein): WBPaper00040986
- ref-1 (Regulator of fusion ref-1): WBPaper00040986

Identifier: WBls:0000207
Parent terms: is a occurrent; is a C. elegans life stage occurring during blastula embryo; part of blastula embryo Ce
